Organism: Homo sapiens
Source: miEAA, GO Annotations indirect mature (part 2 of 2)

microRNAs, continued:
hsa-miR-6869-5p, hsa-miR-2277-5p, hsa-miR-548aa, hsa-miR-1343-3p, hsa-miR-769-5p, hsa-miR-3940-5p, hsa-miR-5698, hsa-miR-6757-3p, hsa-miR-6734-3p, hsa-miR-3681-3p, hsa-miR-106a-5p, hsa-miR-3151-3p, hsa-miR-604, hsa-miR-574-3p, hsa-miR-124-3p, hsa-miR-320c, hsa-miR-6800-5p, hsa-miR-620, hsa-miR-2278, hsa-miR-4426, hsa-miR-6894-5p, hsa-miR-214-3p, hsa-miR-660-5p, hsa-miR-4513, hsa-miR-522-5p,
hsa-miR-6794-3p, hsa-miR-216a-5p, hsa-miR-4753-3p, hsa-miR-18b-5p, hsa-miR-936, hsa-miR-6804-5p, hsa-miR-520f-5p, hsa-miR-5695, hsa-miR-3133, hsa-miR-3913-5p, hsa-miR-335-5p, hsa-miR-449a, hsa-miR-4326, hsa-miR-548m, hsa-miR-3130-3p, hsa-miR-6808-3p, hsa-miR-188-5p, hsa-miR-4257, hsa-miR-654-3p, hsa-miR-6735-3p, hsa-miR-6872-3p, hsa-miR-4474-5p, hsa-miR-7843-3p, hsa-miR-4646-5p, hsa-miR-5001-5p,
hsa-miR-1227-5p, hsa-miR-3612, hsa-miR-6867-3p, hsa-miR-4752, hsa-miR-365a-5p, hsa-miR-4330, hsa-miR-612, hsa-miR-1266-3p, hsa-miR-6508-5p, hsa-miR-6806-5p, hsa-miR-526b-5p, hsa-miR-103b, hsa-miR-513b-5p, hsa-miR-6127, hsa-miR-6878-3p, hsa-miR-4482-3p, hsa-miR-6763-5p, hsa-miR-147b-3p, hsa-miR-6739-5p, hsa-miR-4311, hsa-miR-5585-5p, hsa-miR-103a-3p, hsa-miR-5090, hsa-let-7f-5p, hsa-miR-5007-5p,
hsa-miR-874-3p, hsa-miR-6512-3p, hsa-miR-4747-3p, hsa-miR-4653-3p, hsa-miR-488-3p, hsa-miR-370-3p, hsa-miR-1257, hsa-miR-4690-5p, hsa-miR-216b-5p, hsa-miR-4726-3p, hsa-miR-5088-3p, hsa-miR-6750-5p, hsa-miR-1224-3p, hsa-miR-302b-5p, hsa-miR-27b-5p, hsa-miR-5190, hsa-miR-511-5p, hsa-miR-877-5p, hsa-miR-6891-5p, hsa-miR-369-3p, hsa-miR-4784, hsa-miR-6504-3p, hsa-miR-5591-5p, hsa-miR-4430, hsa-miR-517-5p,
hsa-miR-329-5p, hsa-let-7c-3p, hsa-miR-1272, hsa-miR-378g, hsa-miR-6133, hsa-miR-708-5p, hsa-miR-1539, hsa-miR-7845-5p, hsa-miR-758-5p, hsa-miR-519c-5p, hsa-miR-4728-5p, hsa-miR-4507, hsa-miR-1251-3p, hsa-miR-6852-5p, hsa-miR-4518, hsa-miR-4524a-3p, hsa-miR-130a-5p, hsa-miR-3622a-5p, hsa-miR-7106-5p, hsa-miR-378a-5p, hsa-miR-1265, hsa-miR-1537-3p, hsa-miR-4457, hsa-miR-495-3p, hsa-miR-6799-5p,
hsa-miR-4735-5p, hsa-miR-6893-5p, hsa-miR-1252-3p, hsa-miR-3929, hsa-miR-520h, hsa-miR-515-5p, hsa-miR-6880-5p, hsa-miR-7848-3p, hsa-miR-7150, hsa-miR-7153-3p, hsa-miR-7160-3p, hsa-miR-3154, hsa-miR-1292-3p, hsa-miR-4720-5p, hsa-miR-8077, hsa-miR-628-3p, hsa-miR-6749-3p, hsa-miR-559, hsa-miR-7978, hsa-miR-3606-5p, hsa-miR-1182, hsa-miR-98-5p, hsa-miR-6731-3p, hsa-miR-378h, hsa-miR-4318,
hsa-miR-126-3p, hsa-miR-7156-3p, hsa-miR-605-5p, hsa-miR-938, hsa-miR-4707-3p, hsa-miR-1323, hsa-miR-491-3p, hsa-miR-4693-3p, hsa-miR-4647, hsa-miR-486-3p, hsa-miR-516b-5p, hsa-miR-3195, hsa-miR-664a-3p, hsa-miR-6769a-5p, hsa-miR-6126, hsa-miR-3615, hsa-miR-6863, hsa-miR-1469, hsa-miR-3115, hsa-miR-4774-5p, hsa-miR-7856-5p, hsa-miR-4515, hsa-miR-365b-5p, hsa-miR-5691, hsa-miR-3912-5p,
hsa-miR-582-5p, hsa-miR-219a-1-3p, hsa-miR-31-3p, hsa-miR-1285-3p, hsa-miR-521, hsa-miR-4664-5p, hsa-miR-378j, hsa-miR-4482-5p, hsa-miR-6892-5p, hsa-miR-888-5p, hsa-miR-6777-5p, hsa-miR-129-1-3p, hsa-miR-422a, hsa-miR-6069, hsa-miR-7-5p, hsa-miR-196b-5p, hsa-miR-3130-5p, hsa-miR-4753-5p, hsa-miR-4276, hsa-miR-1909-5p, hsa-miR-6776-3p, hsa-miR-129-2-3p, hsa-let-7b-3p, hsa-miR-937-3p, hsa-miR-8086,
hsa-miR-512-3p, hsa-miR-502-5p, hsa-miR-4789-3p, hsa-miR-3677-5p, hsa-miR-6737-5p, hsa-miR-1285-5p, hsa-miR-6501-5p, hsa-miR-4703-3p, hsa-miR-218-2-3p, hsa-miR-8082, hsa-miR-212-3p, hsa-miR-7155-3p, hsa-miR-5089-3p, hsa-miR-3175, hsa-miR-5590-3p, hsa-miR-4698, hsa-miR-4422, hsa-miR-4448, hsa-miR-6791-5p, hsa-miR-4253, hsa-miR-16-1-3p, hsa-miR-320d, hsa-miR-5581-5p, hsa-miR-4520-3p, hsa-miR-320b,
hsa-miR-6772-3p, hsa-miR-6780a-5p, hsa-miR-23b-3p, hsa-miR-6865-3p, hsa-miR-3924, hsa-miR-548ak, hsa-miR-196b-3p, hsa-miR-6786-3p, hsa-miR-4739, hsa-miR-6782-5p, hsa-miR-3934-5p, hsa-miR-3942-3p, hsa-miR-6858-3p, hsa-miR-3692-5p, hsa-miR-4676-3p, hsa-miR-5196-5p, hsa-miR-373-3p, hsa-miR-1251-5p, hsa-miR-4714-3p, hsa-miR-4689, hsa-miR-6738-5p, hsa-miR-518a-5p, hsa-miR-766-3p, hsa-miR-545-3p, hsa-miR-4504,
hsa-miR-2355-3p, hsa-miR-6787-5p, hsa-miR-425-3p, hsa-miR-101-3p, hsa-miR-889-5p, hsa-miR-513a-3p, hsa-miR-3140-5p, hsa-miR-376c-3p, hsa-miR-181c-3p, hsa-miR-4728-3p, hsa-miR-1255b-5p, hsa-miR-374a-5p, hsa-miR-4439, hsa-miR-548x-3p, hsa-miR-3679-3p, hsa-miR-4671-3p, hsa-miR-3180, hsa-miR-6732-5p, hsa-miR-4725-3p, hsa-miR-4694-3p, hsa-miR-1262, hsa-miR-3651, hsa-miR-136-5p, hsa-miR-6810-5p, hsa-miR-4638-3p,
hsa-miR-379-3p, hsa-miR-4787-3p, hsa-miR-6887-3p, hsa-miR-296-3p, hsa-miR-6090, hsa-miR-8056, hsa-miR-410-3p, hsa-miR-3944-5p, hsa-miR-1244, hsa-miR-4659b-3p, hsa-miR-3611, hsa-miR-454-3p, hsa-miR-3162-5p, hsa-miR-6716-3p, hsa-miR-4670-3p, hsa-miR-337-3p, hsa-miR-3922-5p, hsa-miR-606, hsa-miR-1207-5p, hsa-miR-6828-3p, hsa-miR-3197, hsa-miR-567, hsa-miR-4466, hsa-miR-605-3p, hsa-miR-6511a-3p,
hsa-miR-1269a, hsa-miR-4746-3p, hsa-miR-34b-3p, hsa-miR-623, hsa-miR-1914-3p, hsa-miR-3978, hsa-miR-6878-5p, hsa-miR-4646-3p, hsa-miR-492, hsa-miR-548av-5p, hsa-miR-92b-3p, hsa-miR-5706, hsa-miR-95-5p, hsa-miR-4645-5p, hsa-miR-1322, hsa-miR-3936, hsa-miR-6805-5p, hsa-miR-6503-3p, hsa-miR-376a-5p, hsa-miR-1292-5p, hsa-miR-200a-3p, hsa-miR-7843-5p, hsa-miR-576-5p, hsa-miR-1233-3p, hsa-miR-7109-3p,
hsa-miR-1263, hsa-miR-4423-3p, hsa-miR-2117, hsa-miR-222-5p, hsa-miR-3187-3p, hsa-miR-191-5p, hsa-miR-5680, hsa-miR-4674, hsa-miR-8070, hsa-miR-4493, hsa-miR-296-5p, hsa-miR-6732-3p, hsa-miR-6832-3p, hsa-miR-4632-5p, hsa-miR-4744, hsa-miR-6821-5p, hsa-miR-342-5p, hsa-miR-483-3p, hsa-miR-4769-3p, hsa-miR-1304-3p, hsa-miR-1276, hsa-miR-1178-5p, hsa-miR-19b-3p, hsa-miR-5583-5p, hsa-miR-6130,
hsa-miR-371a-5p, hsa-miR-584-5p, hsa-miR-6775-5p, hsa-miR-1185-5p, hsa-miR-6749-5p, hsa-miR-4519, hsa-miR-8064, hsa-miR-6854-5p, hsa-miR-6845-3p, hsa-miR-6779-5p, hsa-miR-6855-5p, hsa-miR-4770, hsa-miR-519b-3p, hsa-miR-7109-5p, hsa-miR-6816-5p, hsa-miR-199a-5p, hsa-miR-6773-5p, hsa-miR-6881-3p, hsa-miR-30e-5p, hsa-miR-6720-3p, hsa-miR-150-5p, hsa-miR-3617-5p, hsa-miR-4266, hsa-miR-876-5p, hsa-miR-3675-3p,
hsa-miR-3925-5p, hsa-miR-219b-3p, hsa-miR-3145-3p, hsa-miR-372-3p, hsa-miR-1273h-3p, hsa-miR-218-1-3p, hsa-miR-4638-5p, hsa-miR-4762-5p, hsa-miR-3689b-5p, hsa-miR-514a-3p, hsa-miR-6514-3p, hsa-miR-574-5p, hsa-miR-4661-3p, hsa-miR-6768-3p, hsa-miR-6771-5p, hsa-miR-7108-3p, hsa-miR-22-3p, hsa-miR-3124-3p, hsa-miR-3192-5p, hsa-miR-3190-5p, hsa-miR-367-3p, hsa-miR-3689d, hsa-miR-1208, hsa-miR-5582-3p, hsa-miR-592,
hsa-miR-4738-3p, hsa-miR-3176, hsa-miR-7152-5p, hsa-miR-130a-3p, hsa-miR-6803-3p, hsa-miR-4766-3p, hsa-miR-6740-3p, hsa-miR-193a-5p, hsa-miR-4470, hsa-miR-3660, hsa-miR-548ao-3p, hsa-miR-6882-3p, hsa-miR-5697, hsa-miR-4691-5p, hsa-miR-1279, hsa-miR-6783-5p, hsa-miR-571, hsa-miR-6728-3p, hsa-let-7d-5p, hsa-miR-203b-3p, hsa-miR-4683, hsa-miR-4669, hsa-miR-4527, hsa-miR-6892-3p, hsa-miR-7159-5p,
hsa-miR-508-3p, hsa-miR-33a-5p, hsa-miR-2115-3p, hsa-miR-3915, hsa-miR-374b-5p, hsa-miR-4530, hsa-miR-1179, hsa-miR-4635, hsa-miR-5187-5p, hsa-miR-3177-3p, hsa-miR-4667-3p, hsa-miR-382-3p, hsa-miR-4471, hsa-miR-5590-5p, hsa-miR-221-5p, hsa-miR-548t-5p, hsa-miR-4288, hsa-miR-6889-3p, hsa-miR-3685, hsa-miR-6849-3p, hsa-miR-550b-2-5p, hsa-miR-4769-5p, hsa-miR-4763-3p, hsa-miR-4641, hsa-miR-4720-3p,
hsa-miR-363-3p, hsa-miR-3648, hsa-miR-1233-5p, hsa-miR-1291, hsa-miR-6754-3p, hsa-miR-135a-3p, hsa-miR-4659a-5p, hsa-miR-3151-5p, hsa-miR-148a-5p, hsa-miR-6743-3p, hsa-miR-141-5p, hsa-miR-6848-5p, hsa-miR-624-3p, hsa-miR-6771-3p, hsa-miR-548au-5p, hsa-miR-147a, hsa-miR-558, hsa-miR-4722-5p, hsa-miR-6747-3p, hsa-miR-652-3p, hsa-miR-4281, hsa-miR-4687-3p, hsa-miR-4490, hsa-miR-197-5p, hsa-miR-518e-5p,
hsa-miR-6780b-3p, hsa-miR-34c-3p, hsa-miR-411-5p, hsa-miR-431-3p, hsa-miR-16-5p, hsa-miR-200b-3p, hsa-miR-4275, hsa-miR-3529-5p, hsa-miR-34c-5p, hsa-miR-3928-3p, hsa-miR-4639-3p, hsa-miR-181c-5p, hsa-miR-6789-5p, hsa-miR-3671, hsa-miR-6867-5p, hsa-miR-323a-5p, hsa-miR-6873-5p, hsa-miR-5689, hsa-miR-3664-5p, hsa-miR-670-3p, hsa-miR-4642, hsa-miR-181b-2-3p, hsa-miR-4539, hsa-miR-3157-5p, hsa-miR-1915-3p,
hsa-miR-6509-5p, hsa-miR-4757-5p, hsa-miR-4681, hsa-miR-3655, hsa-miR-1200, hsa-miR-6844, hsa-miR-6756-5p, hsa-miR-6755-3p, hsa-miR-143-5p, hsa-miR-6766-3p, hsa-miR-6826-5p, hsa-miR-3196, hsa-miR-548e-3p, hsa-miR-4473, hsa-miR-520f-3p, hsa-miR-224-3p, hsa-miR-2116-5p, hsa-miR-2116-3p, hsa-miR-595, hsa-miR-1183, hsa-miR-1273c, hsa-miR-3926, hsa-miR-373-5p, hsa-miR-155-3p, hsa-miR-4259,
hsa-miR-597-3p, hsa-miR-489-3p, hsa-miR-4458, hsa-miR-6851-5p, hsa-miR-6760-5p, hsa-miR-491-5p, hsa-let-7g-5p, hsa-miR-411-3p, hsa-miR-4760-3p, hsa-miR-3188, hsa-miR-6831-3p, hsa-miR-6076, hsa-miR-892c-5p, hsa-miR-4512, hsa-miR-4304, hsa-miR-4491, hsa-miR-6507-5p, hsa-miR-1278, hsa-miR-187-5p, hsa-miR-542-3p, hsa-miR-98-3p, hsa-miR-6722-5p, hsa-miR-4261, hsa-miR-1827, hsa-miR-548aq-5p,
hsa-miR-601, hsa-miR-548ad-5p, hsa-miR-3152-5p, hsa-miR-208b-3p, hsa-miR-190a-5p, hsa-miR-125a-5p, hsa-miR-3909, hsa-miR-6865-5p, hsa-miR-8080, hsa-miR-634, hsa-miR-4772-3p, hsa-miR-34b-5p, hsa-miR-3689f, hsa-miR-4733-5p, hsa-miR-6072, hsa-miR-4684-5p, hsa-miR-3189-5p, hsa-miR-5003-5p, hsa-miR-520d-3p, hsa-miR-361-3p, hsa-miR-5092, hsa-miR-548h-3p, hsa-miR-3691-5p, hsa-miR-552-5p, hsa-miR-6715a-3p,
hsa-miR-1206, hsa-miR-3939, hsa-miR-30a-3p, hsa-miR-5094, hsa-miR-92a-1-5p, hsa-miR-5584-3p, hsa-miR-4644, hsa-miR-636, hsa-miR-487a-5p, hsa-miR-8089, hsa-miR-3121-5p, hsa-miR-2114-5p, hsa-miR-29b-3p, hsa-miR-4701-3p, hsa-miR-7160-5p, hsa-miR-520g-5p, hsa-miR-4489, hsa-miR-765, hsa-miR-4485-5p, hsa-miR-6769a-3p, hsa-miR-3661, hsa-miR-6797-5p, hsa-miR-9-5p, hsa-miR-3065-3p, hsa-miR-4715-3p,
hsa-miR-29a-3p, hsa-miR-3169, hsa-miR-4748, hsa-miR-4686, hsa-miR-2110, hsa-miR-6784-5p, hsa-miR-193b-5p, hsa-miR-4421, hsa-miR-4464, hsa-miR-4710, hsa-miR-544a, hsa-miR-27b-3p, hsa-miR-599, hsa-miR-26b-3p, hsa-miR-4477a, hsa-miR-383-3p, hsa-miR-661, hsa-miR-3664-3p, hsa-miR-4723-3p, hsa-miR-4767, hsa-miR-518c-5p, hsa-miR-4794, hsa-miR-320e, hsa-miR-6776-5p, hsa-miR-6875-5p,
hsa-miR-630, hsa-miR-4680-3p, hsa-miR-378i, hsa-miR-4708-5p, hsa-miR-497-5p, hsa-miR-5011-5p, hsa-miR-516a-5p, hsa-miR-32-3p, hsa-miR-4658, hsa-miR-8071, hsa-miR-211-3p, hsa-miR-338-5p, hsa-miR-222-3p, hsa-miR-451b, hsa-miR-335-3p, hsa-miR-21-3p, hsa-miR-7151-3p, hsa-miR-4640-3p, hsa-miR-206, hsa-miR-3663-3p, hsa-miR-3171, hsa-miR-561-3p, hsa-miR-514b-3p, hsa-miR-1277-3p, hsa-miR-146b-3p,
hsa-miR-519c-3p, hsa-miR-365a-3p, hsa-miR-4434, hsa-miR-3667-3p, hsa-miR-6744-3p, hsa-let-7c-5p, hsa-miR-548ax, hsa-miR-6815-3p, hsa-miR-190a-3p, hsa-miR-519a-5p, hsa-miR-4803, hsa-miR-424-3p, hsa-miR-548ay-5p, hsa-miR-6504-5p, hsa-miR-6834-3p, hsa-miR-4649-5p, hsa-miR-628-5p, hsa-miR-144-3p, hsa-miR-6761-5p, hsa-miR-146b-5p, hsa-miR-450a-1-3p, hsa-miR-4738-5p, hsa-miR-6716-5p, hsa-miR-5089-5p, hsa-miR-24-3p,
hsa-miR-6809-5p, hsa-miR-4709-5p, hsa-miR-4724-3p, hsa-miR-4736, hsa-miR-4685-3p, hsa-miR-21-5p, hsa-miR-3667-5p, hsa-miR-6515-3p, hsa-miR-128-1-5p, hsa-miR-5006-5p, hsa-miR-6849-5p, hsa-miR-1288-5p, hsa-miR-942-5p, hsa-miR-4684-3p, hsa-miR-152-3p, hsa-miR-4787-5p, hsa-miR-7977, hsa-miR-7854-3p, hsa-miR-3119, hsa-miR-1295b-5p, hsa-miR-4756-5p, hsa-miR-3187-5p, hsa-miR-500b-3p, hsa-miR-6812-5p, hsa-miR-223-5p,
hsa-miR-3139, hsa-miR-3129-3p, hsa-miR-7112-3p, hsa-miR-6791-3p, hsa-miR-133a-3p, hsa-miR-6858-5p, hsa-miR-4717-3p, hsa-miR-891a-5p, hsa-miR-1228-3p, hsa-miR-5591-3p, hsa-miR-449b-3p, hsa-miR-4763-5p, hsa-miR-3940-3p, hsa-miR-1296-5p, hsa-miR-3126-5p, hsa-miR-875-5p, hsa-miR-1537-5p, hsa-miR-6738-3p, hsa-miR-3686, hsa-miR-6832-5p, hsa-miR-7111-3p, hsa-miR-617, hsa-miR-6817-5p, hsa-miR-107, hsa-miR-8060,
hsa-miR-6715b-3p, hsa-miR-4775, hsa-miR-5692c, hsa-miR-1247-5p, hsa-miR-548n, hsa-miR-200a-5p, hsa-miR-23c, hsa-miR-218-5p, hsa-miR-548j-3p, hsa-miR-200c-5p, hsa-miR-3976, hsa-miR-6789-3p, hsa-miR-4477b, hsa-miR-142-3p, hsa-miR-409-5p, hsa-miR-513a-5p, hsa-miR-99b-3p, hsa-miR-20b-5p, hsa-miR-7158-3p, hsa-miR-5008-5p, hsa-miR-6765-3p, hsa-miR-374c-5p, hsa-miR-7703, hsa-miR-7154-5p, hsa-miR-432-5p,
hsa-miR-1275, hsa-miR-3166, hsa-miR-26a-5p, hsa-miR-6740-5p, hsa-miR-518c-3p, hsa-miR-6824-3p, hsa-miR-18a-5p, hsa-miR-101-5p, hsa-miR-6850-3p, hsa-miR-8063, hsa-miR-4729, hsa-miR-6835-3p, hsa-miR-6769b-5p, hsa-miR-3170, hsa-miR-5004-5p, hsa-miR-1915-5p, hsa-miR-7113-3p, hsa-miR-433-5p, hsa-miR-4733-3p, hsa-miR-323a-3p, hsa-miR-5580-5p, hsa-miR-515-3p, hsa-miR-3120-3p, hsa-miR-5007-3p, hsa-miR-6826-3p,
hsa-miR-6770-3p, hsa-miR-490-5p, hsa-miR-149-5p, hsa-miR-302d-3p, hsa-miR-6804-3p, hsa-miR-509-3p, hsa-miR-4488, hsa-miR-920, hsa-miR-4747-5p, hsa-miR-4271, hsa-miR-1248, hsa-miR-449c-5p, hsa-miR-7-2-3p, hsa-miR-153-5p, hsa-miR-6769b-3p, hsa-miR-3675-5p, hsa-miR-638, hsa-miR-6731-5p, hsa-miR-4328, hsa-miR-497-3p, hsa-miR-3672, hsa-miR-3155a, hsa-miR-29a-5p, hsa-miR-3622b-3p, hsa-miR-4312,
hsa-miR-5195-5p, hsa-miR-1256, hsa-miR-4699-5p, hsa-miR-6073, hsa-miR-4263, hsa-miR-4697-5p, hsa-miR-342-3p, hsa-miR-6796-3p, hsa-miR-4685-5p, hsa-miR-4533, hsa-miR-6801-5p, hsa-miR-193b-3p, hsa-miR-4472, hsa-miR-1324, hsa-miR-548b-3p, hsa-miR-675-3p, hsa-miR-4724-5p, hsa-miR-4662b, hsa-miR-548j-5p, hsa-miR-579-3p, hsa-miR-4474-3p, hsa-miR-6787-3p, hsa-miR-6862-5p, hsa-miR-4700-3p, hsa-miR-4520-2-3p,
hsa-miR-4503, hsa-miR-3689e, hsa-miR-4755-5p, hsa-miR-6131, hsa-miR-6833-3p, hsa-miR-8485, hsa-miR-433-3p, hsa-miR-550a-3-5p, hsa-miR-4501, hsa-let-7a-2-3p, hsa-miR-6818-5p, hsa-miR-450b-3p, hsa-miR-4272, hsa-miR-548aj-3p, hsa-miR-625-5p, hsa-miR-4778-3p, hsa-miR-302a-3p, hsa-miR-645, hsa-miR-4688, hsa-miR-562, hsa-miR-569, hsa-miR-496, hsa-miR-4673, hsa-miR-3136-3p, hsa-miR-4632-3p,
hsa-miR-5683, hsa-miR-4648, hsa-miR-3714, hsa-miR-6506-5p, hsa-miR-223-3p, hsa-miR-6885-5p, hsa-miR-6829-3p, hsa-miR-3613-3p, hsa-miR-6507-3p, hsa-miR-3149, hsa-miR-3173-5p, hsa-miR-4778-5p, hsa-miR-3174, hsa-miR-4781-3p, hsa-miR-3614-3p, hsa-miR-5010-5p, hsa-miR-329-3p, hsa-miR-941, hsa-miR-4496, hsa-miR-4665-5p, hsa-miR-548o-5p, hsa-miR-5692b, hsa-miR-181b-5p, hsa-miR-5694, hsa-miR-539-5p,
hsa-miR-6726-5p, hsa-miR-659-3p, hsa-miR-4498, hsa-miR-4280, hsa-miR-510-5p, hsa-miR-6765-5p, hsa-miR-33b-5p, hsa-miR-548ae-3p, hsa-miR-2053, hsa-miR-1258, hsa-miR-7844-5p, hsa-miR-4289, hsa-miR-18a-3p, hsa-miR-3923, hsa-miR-4804-3p, hsa-miR-493-5p, hsa-miR-188-3p, hsa-miR-331-3p, hsa-miR-6862-3p, hsa-miR-7974, hsa-miR-5586-3p, hsa-miR-6868-5p, hsa-miR-4713-5p, hsa-miR-34a-3p, hsa-miR-519e-3p,
hsa-miR-5688, hsa-miR-500a-5p, hsa-miR-4254, hsa-miR-4264, hsa-miR-219a-5p, hsa-miR-6500-3p, hsa-miR-4505, hsa-miR-450a-2-3p, hsa-miR-3622b-5p, hsa-miR-4800-3p, hsa-miR-4446-5p, hsa-miR-297, hsa-miR-548i, hsa-miR-4799-5p, hsa-miR-4511, hsa-miR-1290, hsa-miR-6802-5p, hsa-miR-761, hsa-miR-30d-5p, hsa-miR-6739-3p, hsa-miR-6819-5p, hsa-miR-514a-5p, hsa-miR-339-5p, hsa-miR-22-5p, hsa-miR-4446-3p,
hsa-miR-501-5p, hsa-miR-548w, hsa-miR-548aw, hsa-miR-4659b-5p, hsa-miR-8059, hsa-miR-6846-3p, hsa-miR-148b-3p, hsa-miR-6782-3p, hsa-miR-1268a, hsa-miR-6132, hsa-miR-6805-3p, hsa-miR-6877-3p, hsa-miR-3074-3p, hsa-miR-6838-5p, hsa-miR-3136-5p, hsa-miR-2355-5p, hsa-miR-3690, hsa-miR-4716-5p, hsa-miR-501-3p, hsa-miR-1205, hsa-miR-7702, hsa-miR-520e-3p, hsa-miR-4662a-5p, hsa-miR-412-3p, hsa-miR-151a-5p,
hsa-miR-3167, hsa-miR-551b-5p, hsa-miR-3689a-3p, hsa-miR-197-3p, hsa-miR-186-5p, hsa-miR-4676-5p, hsa-miR-4693-5p, hsa-miR-23a-5p, hsa-miR-1305, hsa-miR-933, hsa-miR-331-5p, hsa-miR-4795-5p, hsa-miR-876-3p, hsa-miR-3160-3p, hsa-miR-1267, hsa-miR-4731-5p, hsa-miR-4758-3p, hsa-miR-19b-1-5p, hsa-miR-3116, hsa-miR-593-5p, hsa-miR-4723-5p, hsa-miR-647, hsa-miR-3922-3p, hsa-miR-6758-3p, hsa-miR-1199-5p,
hsa-miR-6734-5p, hsa-miR-4443, hsa-miR-30c-1-3p, hsa-miR-106a-3p, hsa-miR-7113-5p, hsa-miR-4678, hsa-miR-505-5p, hsa-miR-5582-5p, hsa-miR-3974, hsa-miR-4492, hsa-miR-5011-3p, hsa-miR-487b-3p, hsa-miR-6750-3p, hsa-miR-3127-3p, hsa-miR-4765, hsa-miR-548az-5p, hsa-miR-3141, hsa-miR-6830-3p, hsa-miR-631, hsa-miR-6511b-5p, hsa-miR-5010-3p, hsa-miR-760, hsa-miR-6799-3p, hsa-miR-550a-3p, hsa-miR-30c-2-3p,
hsa-miR-6729-5p, hsa-miR-7110-3p, hsa-miR-3658, hsa-miR-7976, hsa-miR-106b-3p, hsa-miR-802, hsa-miR-145-5p, hsa-miR-518d-3p, hsa-miR-7110-5p, hsa-miR-650, hsa-miR-4502, hsa-miR-3122, hsa-miR-3199, hsa-miR-3194-3p, hsa-miR-6128, hsa-miR-7157-5p, hsa-miR-543, hsa-let-7g-3p, hsa-miR-4768-5p, hsa-miR-181d-5p, hsa-miR-4306, hsa-miR-6859-3p, hsa-miR-4315, hsa-miR-885-5p, hsa-miR-4251,
hsa-miR-4797-3p, hsa-miR-3150b-3p, hsa-miR-6508-3p, hsa-miR-5093, hsa-miR-138-1-3p, hsa-miR-1468-3p, hsa-miR-4524b-3p, hsa-miR-4793-5p, hsa-miR-423-5p, hsa-miR-421, hsa-miR-6509-3p, hsa-miR-6499-3p, hsa-miR-6089, hsa-miR-153-3p, hsa-miR-656-5p, hsa-miR-452-5p, hsa-miR-302d-5p, hsa-miR-99a-5p, hsa-miR-663b, hsa-miR-759, hsa-miR-6870-5p, hsa-miR-654-5p, hsa-miR-548f-3p, hsa-miR-524-5p, hsa-miR-6785-5p,
hsa-miR-4716-3p, hsa-miR-548am-5p, hsa-miR-4696, hsa-miR-1910-5p, hsa-miR-487b-5p, hsa-miR-4420, hsa-miR-4418, hsa-miR-581, hsa-miR-183-5p, hsa-miR-6841-3p, hsa-miR-130b-5p, hsa-miR-300, hsa-miR-4639-5p, hsa-miR-182-3p, hsa-miR-6773-3p, hsa-miR-522-3p, hsa-miR-3156-5p, hsa-miR-4745-5p, hsa-miR-548ag, hsa-miR-6733-5p, hsa-miR-5195-3p, hsa-miR-7515, hsa-miR-6833-5p, hsa-miR-5681b, hsa-miR-4536-3p,
hsa-miR-384, hsa-miR-516a-3p, hsa-miR-122b-3p, hsa-miR-3916, hsa-miR-6792-5p, hsa-miR-4725-5p, hsa-miR-6818-3p, hsa-miR-6780b-5p, hsa-miR-138-2-3p, hsa-miR-3622a-3p, hsa-miR-548bb-3p, hsa-miR-582-3p, hsa-miR-124-5p, hsa-miR-4666b, hsa-miR-4761-5p, hsa-miR-526b-3p, hsa-miR-3681-5p, hsa-miR-618, hsa-miR-17-5p, hsa-miR-6747-5p, hsa-miR-1271-3p, hsa-miR-376c-5p, hsa-miR-527, hsa-miR-181a-5p, hsa-miR-199b-5p,
hsa-miR-6860, hsa-miR-6820-5p, hsa-miR-3688-5p, hsa-miR-1470, hsa-miR-4668-5p, hsa-miR-892b, hsa-miR-96-5p, hsa-miR-6764-3p, hsa-miR-1304-5p, hsa-miR-8065, hsa-miR-6814-5p, hsa-miR-2054, hsa-miR-31-5p, hsa-miR-1193, hsa-miR-1255a, hsa-miR-194-3p, hsa-miR-4721, hsa-miR-548al, hsa-miR-3189-3p, hsa-miR-3125, hsa-miR-6837-3p, hsa-miR-8061, hsa-miR-3975, hsa-miR-655-5p, hsa-miR-506-3p,
hsa-miR-6499-5p, hsa-miR-5696, hsa-miR-6513-5p, hsa-miR-25-5p, hsa-miR-6748-3p, hsa-miR-5702, hsa-miR-361-5p, hsa-miR-409-3p, hsa-miR-3184-3p, hsa-miR-6870-3p, hsa-miR-3910, hsa-miR-4679, hsa-miR-4790-5p, hsa-miR-548ao-5p, hsa-miR-4671-5p, hsa-miR-6743-5p, hsa-miR-6766-5p, hsa-miR-4711-3p, hsa-miR-1908-3p, hsa-miR-4282, hsa-miR-6798-5p, hsa-miR-338-3p, hsa-miR-4268

microRNA set: negative regulation of DNA-templated transcription (GO:0045892)
